NOTCH3 (notch receptor 3)
Homo sapiens, ChIP-Atlas target genes

Method: ChIP-seq peaks within 5 kb of the transcription start site, averaged over public experiments; at most 1,000 genes are listed

Genes ranked by mean peak score (63):
NOTCH3 FRG2 HES4 CNOT3 BAIAP2 COL23A1 DUX4 FRG2C FAM240C SNX16 OR2T1 HES1 MTRNR2L8 PTCRA PMF1-BGLAP PMF1 OPRL1 LKAAEAR1 MEGF6 RGPD2 RGPD1 GTPBP6 MTRNR2L2 MSH3 DHFR
BHLHE23 MTRNR2L1 ZNF195 TNFRSF4 OPA3 ZNF155 AGPAT3 C1orf198 NFKBIL1 DDX39B COX18 ATP6V1G2 ZNF101 ATP13A1 IRF8 CCDC200 CNOT10 HEY1 TMX3 CCDC102B CD300A LZTFL1 FUNDC2 F8 PSEN1
SLC1A4 ARSG MAP1LC3B2 NAPG POLR1F MZB1 ERBIN ABI2 RAP2A KRTAP21-2 TMED10 RXRA HTATSF1
